Gene list: IZ in lateral temporal-occipital cortex
Species: Homo sapiens
Database: Harmonizome dataset Allen Brain Atlas Prenatal Human Brain Tissue Gene Expression Profiles
Set type: tissue
Association: gene-tissue associations by differential expression of gene across tissues
Measurement: gene expression by microarray

High expression (1641):
LMX1A, FAR2P1, ERG, EPHA2, DCDC2B, LINC01126, SLC52A1, OTUD7A, OTUD7B, SAP130, LINC00615, ACSM6, LPAR5, DCAKD, CIB3, MYOZ3, MAFF, CLCF1, TDO2, MS4A14, OR8I2, PON1, MNT, CD1B, PROKR1,
CD300E, UBTFL1, PDE4C, ODAPH, RPL27A, SULT1C3, TTLL3, DRC5, ADAM33, WFDC13, LOC729173, SCGB2A2, IL18BP, STK10, CCL17, OR5K3, GPR150, TMEM150B, C20orf141, UBXN7, SCGB1C1, TAF3, ERP29, PCDHGA9, CSPG4,
ARID3C, OR11H12, BIN2, GAL3ST3, ESR1, STAG3L1, LOC642131, FCGR1A, MRPL11, KRTAP21-1, PEDS1-UBE2V1, CBFA2T2, LAX1, ATP6V0E2, LBX2-AS1, GPR84, PABPC1P2, SUMO4, OR2W5, USP4, STYXL2, OR2V2, MYMK, ST14, TCAM1P,
VCX3A, RSPH6A, NDOR1, CRIPAK, ADRB1, HBG2, CCR9, MTSS2, CCL22, SLAMF7, FOXI2, SCNN1D, GDNF, CSRP3, SH2B3, FFAR2, FOXD3, GJA5, SPATA2L, LILRA1, ZNF496, RBP2, STAC2, LCE1F, HNRNPH2,
NUMBL, CASC3, ZNF652, KRTAP9-8, KRTAP9-2, LINC00205, POFUT1, CTBP2, NUCLEOLIN, DLX3, NFKBIB, CPLX2, P2RY13, RHPN1, TMEM119, BEST4, NFKBID, SPATA31D3, AFP, FGF22, HEYL, WDR43, ADGB, TNFSF13B, SPN,
ANGPT4, UNC13D, RNPS1P1, ZMIZ1, DEFB114, KCNV2, LCE1A, DCAF8L2, GZMM, HTR6, CROCCP3, C1QC, RAD23A, STARD8, GLIS3-AS1, RPL24, SAMD4A, GGA1, LOC100132658, KLK3, DCLK2, SLC17A4, RCSD1, CACNA1A, GPATCH4,
OLMALINC, SHANK2-AS3, GPRC5A, NBPF15, HCN2, MMP13, SETX, FCAMR, FAM78A, SPSB2, CX3CR1, FAM47A, ABI3, ARHGAP39, UTP23, IGSF9B, MGAT5, SASH3, TBC1D29P, LRTM3, LYPD3, SP100, RNASE2, LOC100129455, SMIM22,
CACNA1E, VSIR, KCNQ1, FLJ36848, LOC100132977, TRIM63, LOC441455, LOC100288233, MIA2, KRTAP10-2, UBE2O, OTUD6A, MED9, HGC6.3, YIPF2, FPR2, ODAM, LINC01002, RPL37A, ALPK3, PRSS53, MARF1, ARHGAP4, BMP1, MINK1,
FLJ38379, NOPCHAP1, MAPRE2, MSRA, MIRLET7BHG, ADM2, RPL32, GPAT2, FAM110D, PCDHGB4, ANP32B, TMEM151A, VSIG1, PODN, KRTAP13-1, CHAF1A, OR10A4, RHBDF2, SAMD10, CLPS, FBXW11, ANO7, LINC00475, AMH, CD300LB,
RDH16, PCNX2, ATXN7L2, CLEC9A, NYX, LUC7L2, LOC441728, U2AF2, JAK3, UCN2, NRROS, MIXL1, FGF16, NACA4P, LOC100132644, FOXC2, ADORA3, RPL22, PCSK4, MYOZ2, TMEM40, TRIM35, DUX4L15, ZNF467, INPP5D,
TMSB4XP8, KRTAP4-1, GPR45, BCL2L13, CCDC125, RPS23, FPR1, CD7, VWA7, TPT1P13, MIER2, MUC2, TTLL12, KCNJ15, ZC3H13, TMEM214, LOC401480, DLGAP3, RPL13A, LTB4R2, DAZ1, PPP1R15A, CYB561A3, E2F4, MYH14,
FOXQ1, PXT1, DENND3, PRB4, ITGA5, RTN4RL1, ACKR5, NME3, AQP5, CBLC, LCE5A, MMP17, LINC02870, OR10J5, FBF1, RHBDL1, MEF2D, LSR, P2RY6, ZACN, JPX, CYBB, ARID3B, KRTAP5-2, IL17RA,
ARHGEF37, FAM215A, SLC22A7, SCGB1A1, ANKRD24, KHDC1L, UMOD, ANP32BP1, NOS1AP, OR6V1, DOT1L, RGSL1, TNXB, ZBTB7C-AS2, BLNK, OR5C1, CTAGE6, LOC643441, LOC113230, LTBR, KDSR, NLRP3, ALOX5AP, PAQR7, RPL23,
NUTM2E, XIST, SIGLEC14, GRM2, ZNF362, PDCL2, HELZ, CLCNKA, KRTAP2-1, SYVN1, ARRB2, CILP2, C11orf86, H1-7, RASAL3, MAPT-AS1, PHOX2A, DOK7, CASP16P, SPATA31J1, PTPRCAP, CELA2B, ITGB2, TGM5, TLNRD1,
LOC199882, CPA5, RTN4RL2, RNF126, GCSAM, TMEM86B, USH2A, ADA2, NBPF8, CCR5, C3P1, RALGAPB, MBD3L3, HMGCS2, STRA6, CCR7, TMEM213, CCDC70, DRD4, NEUROG3, NHERF2, GGT2P, SLC1A7, SLCO2B1, OR10C1,
MUC6, FHIT, TIPE2, CDKN2A, BUD23, PRB3, LRG1, ZFR2, SNAI1, CTNND1, LCE1C, CYP3A43, STAB1, GPR179, OR10K1, RTKN, DISC1, APCDD1L, KIF24, IFNA4, HMGN5, LAT2, RPS28, KISS1, GFRAL,
CYP1A2, HCST, LINC00608, ADTRP, PAX1, SACK1A, LINC01096, PANX2, LIN28A, FOXO4, OGFR, DAG1, ARHGAP45, MUC4, SRRM5, LCE1E, ZNF621, GABPB2, DCAF12L2, LHFPL7, C20orf144, RAC2, ATP8B4, LOC100129104, PRAMEF12,
IL36A, DCST1, OR7C2, TMIGD2, GIGYF1, TDRG1, KIAA1143, FOXE1, KRTAP5-1, APBB1IP, RASD2, PPP6R1, HAUS6, RPH3AL, INS, HDGF, ZBTB26, NPC1, LZTR1, CDR1, PAQR6, RTN4R, CIMIP7, NRG4, BCORP1,
LINC02897, FAM180A, SLC67A1-AS, POU2F3, PLA2G15, GIP, ITGAX, DNAH17, STRN4, IFNL2, KCNT1, MEFV, OR1G1, PNPLA5, LARS1, CNNM1, XAGE2, KRT85, IL1B, STRN3, TBXA2R, ESM1, CBARP, HCLS1, RTBDN,
EQTN, PRY2, C6orf15, SHISA7, OTOF, OR5L2, PLAC8, PLD4, C3, RPS15, TRIM40, LOC100129852, OPTC, MAB21L3, GNB3, UPB1, SLC35G5, UCN3, JUP, PFKFB3, PTCRA, FAM9B, SMAD7, LIME1, GABRR3,
FAM138F, NBPF10, TLK2, FAM153A, ZBTB47, OR2T6, OR6X1, SH3PXD2A, KCNMB1, LCN6, TNF, CYP4F2, RIPOR1, FRG2C, MCCD1, POLR2A, TFAP2E, BIN1, ALOX5, KRTAP12-3, CARMN, CNFN, RAB1B, PLB1, KREMEN2,
OPN1LW, OR1L3, SYNGR2, MYOG, LST1, CYP46A1, OR10G2, VN1R10P, OR1J4, NUMB, ADARB2-AS1, HSFX1, ZSCAN21, FREY1, LOC440173, OR6Y1, WDFY4, ASB16-AS1, CARD9, CSTF2T, DCST2, IGSF6, ADAP2, TNFRSF18, NBPF22P,
MAS1, SUPT4H1, BCAM, EIF4BP3, ZNF812P, PYCR2, TASL, OR4K2, ELOVL1, LOC100130264, ZNF205, FAM107B, ZFP3, KRTAP11-1, GAPT, TP53TG5, RASGRP3, OR2T12, XYLB, GPSM3, GPR132, LY86, IZUMO1R, CELA1, CD68,
HNF4A, RPS26P11, KRTAP5-AS1, TMEM200C, FAM153B, SPRR2G, SPATA16, RNASE6, MSLN, P2RX3, LMOD1, RPL10, RETNLB, NLRP1, IL7R, LOC100288908, DLX4, CCDC69, HELB, TAS2R9, HELZ2, CCL16, OR52K2, GJA10, PALD1,
ICOSLG, CD226, PIK3R5, SERPINA3, OR10P1, OR1F2P, ATAD3C, EPS8L3, CTRB2, XKR6, OR4D2, ZBTB1, ECH1, CTBP1, LCE3E, R3HDM2, SLC22A23, FGD2, ANKMY1, DOCK8, VPREB1, TTTY7, MYO1F, UPK2, KRTAP19-1,
ACVR1B, CSF1, LCP2, OR9G1, WASH7P, MAST1, SYCP2L, CACNA1H, ZNF469, RAPSN, OR6W1P, PRR21, TRPV5, ARID5A, CYTH4, LOC643630, CTRL, COX6A2, AOC1, HDGFL2, SIGLEC8, GPR37L1, GRWD1, KBTBD13, CLECL1,
ZNF841, STING1, TNFSF8, PADI4, TTYH3, PAX7, C9orf163, BAGE4, B3GNT6, DUX4L3, RGS10, HMGXB4, DMWD, CFAP20DC, KLF1, F2RL2, C6orf47, SLC44A1, TCOF1, TOR4A, IPO7, ARHGAP11A, PLAC4, SCNN1B, FOXS1,
APLN, ZNF687, CHCHD7, MUC20, MECP2, PRSS21, PRKCSH, ANKRD33B, NBPF3, ESRP2, FOXF1, NPHS2, CNGB1, EPHX3, KRTAP10-12, SYT2, LCE2A, CCR1, EXOC3L1, FYB1, LRRC41, FLJ11292, OR10G4, PLA2G2D, ZNF366,
RAD18, BRWD3, PGAP2, LOC442113, WHAMM, PINLYP, NBPF11, SP140, CSF1R, FAM186B, NFATC4, CR1, LCN9, PNMA5, CD180, CSNK1G2, CD53, USP54, MSLNL, BTF3, SCGB3A2, DPEP3, WDR87, MPEG1, LAPTM5,
OR4A15, PRG2, R3HDM4, BORCS8-MEF2B, OR4P4, NXF3, C5orf46, LETR1, TMEM191B, POU5F2, SLC22A11, PLVAP, PAPPA2, KRTAP2-4, OR4C15, RHPN2, HMHB1, ZNF341, TSNARE1, REG3G, DAZL, MRPL2, KCNG3, IL34, IFNL3,
OMP, IGFALS, LLPH, SF3B4, CYB5R3, OR6K2, LOC100128843, NAIF1, CLUH, GPHB5, IFI16, PRRG4, KCNK6, RUNX1, KCNK7, P2RY12, DPRX, HAO1, COX4I2, PROP1, KIRREL2, KRTAP8-1, CLEC14A, FLJ43681, FAM90A27P,
EPOP, GPR75, DNAI2, TLX1, ZNF566, ZNF548, CYP11B1, THTPA, MAP3K11, MNDA, KRTAP17-1, MED12L, PRR23B, LOC644083, SAMSN1, CCDC163, IL9R, POLM, JADE3, ZNF575, LEMD2, AQP7P1, NACA, GPR25, WAS,
PTPN11, LINC00661, GJA9, PNPLA3, ISM2, INSL4, AXDND1, PIK3AP1, ADCY4, MTA1, COL11A2, GSN, GPX5, VGF, KRTAP10-7, SKOR1, RASIP1, AMER3, VSIG4, CHAD, KRTAP4-2, GGT3P, BTNL8, CSHL1, CD79A,
KLHDC7A, IRGM, PABPC1, LOC648987, KRTAP19-5, LTA, KATNB1, CEP85, SETP10, LHB, KRTAP10-10, ARHGAP25, ZEB1, SLC38A3, OR10H5, MCF2L, C10orf62, HAGLR, GNL3L, TLX1NB, IRF2BP1, LOC493754, GMNC, KRTAP21-2, CSNK1D,
FOXD2-AS1, PRR15L, OS9, SPMIP3, AIF1, CEBPA, PRICKLE3, OR6B3, KCNE4, GMFG, ENTPD1, MS4A3, FITM1, TUG1, VPS9D1, ACTL9, GUCY2GP, VCY, SYN1, CSF3R, SDR16C6P, C4BPB, MLKL, OR4C16, DUS1L,
LOC100130856, KRTAP19-8, COBL, C1QB, SLC39A14, EGFL7, NF1, AUNIP, TSSK1B, TRAF1, TGIF2LX, LINC00670, MFSD2A, PLEK, SPPL2C, OAS1, SLC6A17, NCR1, CKAP4, RHBDD1, MTR, C20orf181, AQP2, NUDT6, GIMAP8,
GRIN2D, SLC5A5, PRR25, RPL34, TRIM74, RPL23A, SLC35A2, CH25H, ALS2CL, HTR3C, LCE2D, TAAR8, TNFSF12, APOL6, IL37, SNHG7, C1orf162, LCK, VENTX, TBC1D3P5, ITPRIPL2, EEF1A1P32, MISP, LINC00917, LINC00999,
MUC17, OR5V1, TNRC18, PTAFR, FOXL1, UTS2R, PIP, CRADD, FRMD5, AADACL3, ASB16, ETV3, KRTAP5-8, MAGEB16, STRC, NKX2-5, SERTAD3, WFDC12, TAP2, FRMD1, ANKRD22, HHIPL1, ALOXE3, FBRS, GPRC5D,
GIMAP4, OR5P2, DDX31, FBRSL1, ORMDL3, HOXB7, CRYBB1, NFASC, IL13RA1, HAND2, NOL6, SPINK7, STGC3, GGT1, GPR3, BSN, FGF3, LINC00115, KIR3DL1, THBD, ASGR2, AKR1C6P, EMC8, KRTAP23-1, ZNF157,
ZNF683, CD3E, ATP7B, LCE1D, SLC38A9, IL12B, OXER1, CLEC2A, LOC283683, FTMT, RPS15A, BCLAF3, CACNA1I, RNF168, ARNT2, VN1R64P, GIPR, EML4, SNHG8, SPATA31H1, GHSR, RPL14, WFDC10B, PNPLA2, PRSS58,
PIP5K1P1, UBASH3B, MIER3, OR5T2, AFAP1L1, CD3D, SEPTIN11, HNRNPU, SUCNR1, TRPV3, CREB3L1, LINC00938, KCNK15, ZNF37BP, KLK12, GNB4, PPP3R1, FCGR1BP, CCNY, NFKB2, PALM3, GIMAP6, TEAD3, IL4R, CREB3L2,
FFAR4, ZC3H6, CCDC185, MGAT1, MYH9, NLRC4, LOC440570, LINC01530, ZMYND15, QSOX2, PTCHD4, CISH, SERHL2, C4orf33, KLHDC7B, DUSP3, GUCA2A, LCN8, TFEC, CD86, GPR152, SCIN, LPIN3, EIF4G1, LINC00260,
LYSMD1, MARCHF4, NOM1, LGALS4, IZUMO2, SCP2D1, ADRA2C, LINC01144, SFSWAP, IGF2, RPL26, AURKC, C11orf42, EXOSC6, ZFPM1, MORC1, HSPA9, SYNE3, IQSEC2, PAIP2B, CARD16, DEFB128, SERPINB9, FGL1, PARP10,
SYT8, DOK2, DEFB123, DDR2, LGALS9C, APOL2, OR2A4, PHGR1, UGT2B10, TRAF7, H19, PKD1, WDR37, STX6, MYEOV, LOC646513, PLK3, AGRP, SLC5A3, FBXL19, PITX1, DLL4, SPATA46, CCR3, SPMIP8,
CAPN10, SERPINB7, TOMM20L, MSI1, HNRNPL, FTH1P20, PPM1L, TYROBP, FOXN3-AS2, ZCCHC4, S1PR4, CPSF4L, AKR1D1, TPSAB1, MTNR1A, PTMS, MUC3A, LAMB2P1, SPRED3, RPS4X, BRD3OS, CD19, ZNF280A, GATA2, IL4I1,
DMRT2, COLCA1, RNF125, CRPPA, KRT8, KLF10, KRTAP19-4, FLJ31715, EPS8L1, GUCA2B, SUN5, DLG4, PLEKHN1, LOC344593, LRRC25, KLHL25, GHRLOS, ODF4, CYLC1, MAMSTR, GJA8, NEK8, KATNAL1, PHF12, PCBP1-AS1,
GPIHBP1, MVP, SLFN12, NOP58, NFKBIZ, ATP10A, SCIMP, GIMAP1, SERPINF2, PVRIG, BET1L, SFXN2, CACNG4, LRRC37A6P, PLCXD2, MEDAG, SLC35D4, LGR5, SH3RF2, TMEM175, GAB4, TMPRSS11F, RASSF5, CCL24, RHOG,
VGLL2, NEUROG1, HERC3, KRTAP5-4, GHRHR, PEAK1, ZNF300P1, FBLN2, CCT8L2, GPT, CCNP, GSTCD, SBK2, ZNF747, SOX30, RHOB, WFDC8, EVX2, ART3, UACA, GPR107, CPB1, GNGT1, CIZ1, EOLA1-DT,
CIROZ, MGC16275, ITGA1, C2orf42, KLK14, ARHGAP30, LINC00479, ZNF665, SREK1, APCS, LOC100128288, PDE1B, TPSD1, CDK5R2, LOC100272217, RAB41, LILRA6, EPB41L2, AHDC1, SLC16A3, CBX7, PRAF2, TTTY6B, C2, MRGPRE,
MAGEB1, NKX2-3, GLMP, GTF2A1, RPL36A, PABPC3, HAVCR2, FLJ34521, ACP4, LCE3A, EVPL, JOSD2, CD300LD-AS1, NKX6-3, ACCSL, OR5H1, EVA1B, SOX17, DPPA5, KRT78, RBMY1A3P, SHARPIN, CDCA5, TLDC2, EVC,
PDX1, CEMP1, WWTR1-AS1, MIR4435-2HG, CIMIP2C, KLHL28, RPS27A, ERVV-1, ZBP1, TIMD4, KRTAP10-9, TEX56P, CROCC, CXCR2P1, NFIB, RPRML, SPATA25, MYL2, COL26A1, LCP1, NPY4R, ELF4, RPL13, PEX26, TDRD1,
FGF8, HMX3, WDTC1, PYCARD, TSR1, BAIAP2L1, SMARCA2, ALX1, TMEM154, VN1R5, NCF4, LOC441528, CCDC57, PRAC1, DDX11L2, BPTF, ZNF646, OSGIN1, PLA2G5, TM6SF2, NOS3, RPL31, ALPG, SIPA1, FOXN1,
DIPK2B, FAM171A1, PTGS1, VSTM5, APOBR, PLLP, LTBP4, PRR22, SLC25A2, ZFAS1, PSMB11, SPANXB1, ZNF252P, FOXD1, KRTAP6-2, TMEM72, KRT14, PAK4, SEC14L3, RBPJL, COL8A1, KLHL6, TMEM277P, ZDHHC8, OR7A17,
SYK, ZNF480, SEMA6B, HOXD8, CTF1, FAM124B, LOC100287869, MYH2, FAM193B, DRD3, TPP2, TMC8, TRIM42, RARG, RASSF1, FBXO25, FOXB1, TNFRSF8, LY9, RAC3, RHPN2P1, ARHGDIB, OR2A2, DEFB126, CILP,
TEKT4P2, HOGA1, DTX2, MIR646HG, STEAP4, GALK2, IL6R, SSU72L6, TRIM38, OR2AE1, STAT6, RBM47, LY96, FLI1, NSRP1, TCN1, MELTF, NPW, ARIH2, PZP, SMARCC2, HOXC5, BLMH, SERPINB9P1, AICDA,
CELSR3, MTBP, FZD7, CABP4, CD74, OR5I1, ATP8B3, SNHG12, MARCHF6, KRT6C, ZER1, BMS1P2, NSA2, TP53INP2, ZNF385A, LINC00896, MAS1L, SNCB, MYO15B, LINC00261, PSG9, PRSS57, TRIM44, CABIN1, DAPP1,
OGT, BMS1P4, ITIH4, RNPC3, RGS18, MYRF-AS1, GDF3, LOC284926, UBE2L3, CCIN, MLNR, OR8D2, FBL, SMCO3, MUC16, KLRC2, KLF9, ZBTB7A, HAMP, FBXL19-AS1, ICOS, LOC727983, KRTAP19-6, TMC6, EGR1,
PLCG2, CD4, PIWIL4, SLC5A2, RNASET2, OR10A2, CTRB1, XKRY, GRK4, ZDHHC5, ZCRB1, TREML2, SPPL2B, LCE4A, NHSL3, VRK2, PIK3R2, LMAN1L, ALDH3B1, SPINDOC, PPP1R3C, SLC34A3, YWHAG, HMGB4, OR13C4,
LINC01312, PRPF4, MAPKAPK3, ANP32AP1, LARGE2, LINC01587, LHFPL5, CABP1, LOC390760, LOC284009, TAF15, C22orf46P, ACTL7A, RBPMS, PPARD, CD93, MYBPC3, HIVEP3, HRH4, MUC12, NUDT17, RAB13, MS4A8, MAGEC2, LOC100287825,
CLLU1, GPR20, LOC157562, KRTAP5-7, ZNF750, SNX20, MIR205HG, WNT7B, RPL17, OR2G6, AGER, EMC10, FOXR1, RPL19, FCGR2A, C3AR1, SLC44A5, SLC22A12, DENR, ARTN, MAL, LOC283588, SEMA4G, URAD, UPK3A,
CIDEB, C6orf118, PRB1, EIF5B, LINC01114, CPSF4, LPAL2, DCHS1, FBXL17, ZNF638, RRH, TBX5, KRTAP5-10, AFM, KIF1C, IL17RE, GALR3, GPR78, CACNG1, UBQLNL, CEBPB, APOC4, TLR1, MICAL2, FLJ32154,
GREM1, OSTF1, VWA2, SUMO3, ZG16B, ARL11, ACTR2, TSLP, LONRF2, ZNF398, APLNR, AVPR2, AVIL, ZC4H2, SPMAP2, FABP1, PRAMEF1, SLC36A2, CTRC, MMRN2, CYTH3, ZBTB22, ZNF627, HIPK1, BEND3P3,
OR2B11, BNIP3, LOC256374, SLC24A2, ZKSCAN4, ASH1L, TMEM151B, LY6D, KRTAP5-3, CCRL2, SESN3, USP15, CD209, TREML1, FREM3, RPL26L1, CBX3P2, GPR31, TTLL9, C19orf38, ZNF579, TSHB, SPRR1B, ACSBG2, IGHG2,
AJAP1, CXCL16, SH3TC1, RANBP6, OLFML2B, TMIGD1, FCER1G, LINC01588, KLF3-AS1, CMKLR1, LOC114224, FER1L5, ANXA2R, KRT3, TREM2, MMP28, OR6C74, IGLON5, FCGRT, KRTAP1-3, ASZ1, TNFRSF14, MYCT1, ART4, ENSA,
PADI6, GCM1, MRPL30, PCDHB3, SLAMF6, FAM76A, PRRT1, ALPP, GBP3, MATCAP2, PTPN22, ICAM4, TTLL5, TRAPPC14, IL3RA, SLC5A4, TTC24, ARHGAP11B, GBP7, CHRND, BST2, GIPC3, FLG, HIPK3, HPX,
PNMA8B, TMC3, HTRA4, TFEB, TCP11L1, ADGRF1, RPL13AP20, TMEM174, BPIFA1, MS4A12, FCER2, OR14C36, LOXHD1, POLE, LRCH4, IDO1
